Organism: Rattus norvegicus
Source: miEAA, MNDR precursor

microRNAs (1):
rno-let-7i

microRNA set: Periventricular leukomalacia
